# mitochondrial small ribosomal subunit

Organism: Candidozyma auris
Source: Gene Ontology annotations
Aspect: cellular component
Evidence codes: IEA electronic annotation

The smaller of the two subunits of a mitochondrial ribosome.

Genes annotated directly (1):
- CJI97_004249: part of, IEA

Identifier: GO:0005763
Synonyms: mitochondrial ribosomal small subunit complex; mitochondrial ribosomal SSU complex
Parent terms: is a organellar small ribosomal subunit; is a mitochondrial protein-containing complex; part of mitochondrial ribosome
